Pdgfrapha+ cell, Lung
Mus musculus, CellMarker 2.0

Cell Ontology: CL:0008019
Papers: Distinct Mesenchymal Lineages and Niches Promote Epithelial Self-Renewal and Myofibrogenesis in the Lung. Cell 2017 (PMID 28886382)
Tissue: Lung
Condition: normal

Marker genes (19):
- 6330403K07Ril: single-cell sequencing (PMID 28886382)
- Aspn (asporin): single-cell sequencing (PMID 28886382)
- Enpp2 (ectonucleotide pyrophosphatase/phosphodiesterase 2): single-cell sequencing (PMID 28886382)
- Gem (GTP binding protein overexpressed in skeletal muscle): single-cell sequencing (PMID 28886382)
- Hba-a2 (hemoglobin alpha, adult chain 2): single-cell sequencing (PMID 28886382)
- Hbb-a1: single-cell sequencing (PMID 28886382)
- Hbb-bs (hemoglobin, beta adult s chain): single-cell sequencing (PMID 28886382)
- Hbb-bt (hemoglobin, beta adult t chain): single-cell sequencing (PMID 28886382)
- Hhip (Hedgehog-interacting protein): single-cell sequencing (PMID 28886382)
- Ier3 (immediate early response 3): single-cell sequencing (PMID 28886382)
- Igfbp3 (insulin-like growth factor binding protein 3): single-cell sequencing (PMID 28886382)
- Lum (lumican): single-cell sequencing (PMID 28886382)
- Malat1 (metastasis associated lung adenocarcinoma transcript 1 (non-coding RNA)): single-cell sequencing (PMID 28886382)
- Meg3 (maternally expressed 3): single-cell sequencing (PMID 28886382)
- P2ry14 (purinergic receptor P2Y, G-protein coupled, 14): single-cell sequencing (PMID 28886382)
- Plat (plasminogen activator, tissue): single-cell sequencing (PMID 28886382)
- Rgs2 (regulator of G-protein signaling 2): single-cell sequencing (PMID 28886382)
- Scgb1a1 (secretoglobin, family 1A, member 1): single-cell sequencing (PMID 28886382)
- Tgfbi (transforming growth factor, beta induced): single-cell sequencing (PMID 28886382)
